# fructose 2,6-bisphosphate metabolic process

Organism: Candida dubliniensis CD36
Source: Gene Ontology annotations
Aspect: biological process
Evidence codes: IEA electronic annotation

The chemical reactions and pathways involving fructose 2,6-bisphosphate. The D enantiomer is an important regulator of the glycolytic and gluconeogenic pathways. It inhibits fructose 1,6-bisphosphatase and activates phosphofructokinase.

Genes annotated directly (2):
- CD36_02170 (bifunctional fructose-2,6-bisphosphate 2-phosphatase/6-phosphofructo-2-kinase): acts upstream of or within, IEA
- CD36_34140 (fructose-2,6-bisphosphatase): acts upstream of or within, IEA

Identifier: GO:0006003
Synonyms: fructose 2,6-bisphosphate metabolism
Parent terms: is a organophosphate metabolic process; is a carbohydrate derivative metabolic process
